Gene list: MP_DECREASED_MORTALITY_INDUCED_BY_IONIZING_RADIATION
Species: Mus musculus
Database: MSigDB 2026.2.Mm, Mammalian Phenotype Ontology
Description: reduced sensitivity to lethal doses of ionizing radiation such as ultraviolet light, X-rays, or gamma rays
Exact source: MP:0003010

Members (9):
Cdkn1a, Chek2, Dino, Ip6k2, Mdm2, Mdm4, Pmaip1, Rprm, Trp53
